immunodeficiency 32A
Xenopus laevis, Alliance of Genome Resources disease annotations

A dendritic cell deficiency characterized by marked loss of CD11C-positive/CD1C dendritic cells and increased susceptibility to mycobacterial infections that has material basis in heterozygous mutation in the IRF8 gene on chromosome 16q24.1.

Identifier: DOID:0111986
Synonyms: CD11C-POSITIVE/CD1C-POSITIVE DENDRITIC CELL DEFICIENCY, AUTOSOMAL DOMINANT; IMD32A; IMMUNODEFICIENCY 32A, MYCOBACTERIOSIS, AUTOSOMAL DOMINANT; IRF8 deficiency, autosomal dominant; Mendelian susceptibility to mycobacterial diseases due to partial interferon regulatory factor 8 deficiency; Mendelian susceptibility to mycobacterial diseases due to partial IRF8 deficiency
Parent terms: is a autosomal dominant disease; is a dendritic cell deficiency
Evidence codes: IEA electronic annotation

Associated genes (2):
- irf8.L (interferon regulatory factor 8 L homeolog): implicated via orthology, IEA based on IRF8 (Hsa)
- irf8.S (interferon regulatory factor 8 S homeolog): implicated via orthology, IEA based on IRF8 (Hsa)
